# intraciliary transport particle B

Organism: Gallus gallus
Source: Gene Ontology annotations
Aspect: cellular component
Evidence codes: IBA biological aspect of ancestor; IEA electronic annotation

The larger subcomplex of the intraciliary transport particle; characterized complexes have molecular weights around 550 kDa.

Genes annotated directly (5):
- HSPB11 (heat shock protein family B (small) member 11): part of, IEA; IBA
- IFT70A (intraflagellar transport 70A): part of, IBA
- IFT74 (intraflagellar transport 74): part of, IEA; IBA
- IFT81 (intraflagellar transport 81): part of, IEA; IBA
- UBXN10 (UBX domain protein 10): colocalizes with, IEA

Genes annotated directly: part of, IEA (4):
IFT20, IFT22, IFT27, IFT88

Genes annotated directly: part of, IBA; IEA (5):
- IFT172 (intraflagellar transport 172)
- TRAF3IP1 (ubiquitin specific peptidase 40)
- IFT57 (intraflagellar transport 57)
- IFT52 (intraflagellar transport 52)
- IFT46 (intraflagellar transport 46)

Shown not to apply (1):
- TRIM59 (tripartite motif containing 59): part of, IBA

Identifier: GO:0030992
Synonyms: intraflagellar transport complex B; intraflagellar transport particle B
Parent terms: is a protein-containing complex; part of intraciliary transport particle
